11-Hydroxyprogesterone 11-glucuronide
Homo sapiens, Harmonizome dataset HMDB Metabolites of Enzymes

Link: http://www.hmdb.ca/metabolites/HMDB10364
Set type: metabolite
Association: protein-metabolite associations by manual literature curation
Measurement: association by literature curation

Genes (18):
- UGT1A1 (UDP glucuronosyltransferase family 1 member A1)
- UGT2B11 (UDP glucuronosyltransferase family 2 member B11)
- UGT1A10 (UDP glucuronosyltransferase family 1 member A10)
- UGT2B15 (UDP glucuronosyltransferase family 2 member B15)
- UGT2B28 (UDP glucuronosyltransferase family 2 member B28)
- UGT1A4 (UDP glucuronosyltransferase family 1 member A4)
- GUSB (glucuronidase beta)
- UGT2A1 (UDP glucuronosyltransferase family 2 member A1 complex locus)
- UGT2B17 (UDP glucuronosyltransferase family 2 member B17)
- UGT2B4 (UDP glucuronosyltransferase family 2 member B4)
- UGT1A9 (UDP glucuronosyltransferase family 1 member A9)
- UGT1A8 (UDP glucuronosyltransferase family 1 member A8)
- UGT1A7 (UDP glucuronosyltransferase family 1 member A7)
- UGT2B7 (UDP glucuronosyltransferase family 2 member B7)
- UGT2A3 (UDP glucuronosyltransferase family 2 member A3)
- UGT1A6 (UDP glucuronosyltransferase family 1 member A6)
- UGT1A5 (UDP glucuronosyltransferase family 1 member A5)
- UGT1A3 (UDP glucuronosyltransferase family 1 member A3)
